Organism: Homo sapiens
Source: HGNC gene groups

Members (11):
SLC26A3, SLC26A10P, SLC26A2, SLC26A8, SLC26A4, SLC26A7, SLC26A6, SLC26A5, SLC26A1, SLC26A9, SLC26A11

Gene group: Solute carrier family 26 (SLC26)
References: PMID:23506885.
Identifier: HGNC group 2177
Parent terms: subgroup of Solute carrier families (SLC)
